Relations of Homo sapiens STK19 in curated interaction databases, through Pathway Commons

STK19 interacts with ACACB (IntAct/BioGRID) [PMID 32707033]; ASB3 (BioGRID) [PMID 33961781]; BHLHE40 (IntAct/BioGRID) [PMID 25416956, 32296183]; DCAF15 (BioGRID) [PMID 31452512]; E2F1 (BIND) [PMID 12808131]; H2AC20 (IntAct/BioGRID) [PMID 32707033]; HNF4A (BIND) [PMID 14988562]; HSPD1 (BioGRID) [PMID 33961781]; IMPDH1 (IntAct/BioGRID) [PMID 28514442, 33961781]; MAB21L3 (IntAct/BioGRID) [PMID 32296183]; PCCB (IntAct/BioGRID) [PMID 32707033]; PFDN5 (IntAct/BioGRID) [PMID 32296183]; PICK1 (IntAct/BioGRID) [PMID 32296183]; PNMA8A (BioGRID) [PMID 33961781]; POLE (BIND/IntAct/BioGRID/HPRD) [PMID 14667819]; POLR2G (BIND/IntAct/BioGRID/HPRD) [PMID 14667819]; PRAME (BIND/IntAct/BioGRID/HPRD) [PMID 14667819]; SF3B4 (BIND/IntAct/HPRD) [PMID 14667819]; SLC29A1 (BIND/IntAct/BioGRID/HPRD) [PMID 14667819]; SNX27 (BioGRID) [PMID 34315543]; SP3 (BIND/IntAct/BioGRID/HPRD) [PMID 14667819]; TBRG4 (IntAct/BioGRID) [PMID 32296183]; TIMM13 (IntAct/BioGRID) [PMID 32707033]; TIMM8A (IntAct/BioGRID) [PMID 32707033]; TRIM23 (IntAct/BioGRID) [PMID 25416956].
STK19 interacts with VIM (IntAct/BioGRID) [PMID 32296183]; ZRANB1 (IntAct/BioGRID) [PMID 32296183, 35944360].